interleukin-17A-mediated signaling pathway (GO:0038173)
Rattus norvegicus, miEAA, GO Annotations indirect mature

microRNAs (2):
rno-miR-146a-5p rno-miR-351-3p
